vitamin transmembrane transporter activity
Macaca mulatta, Gene Ontology annotations

Enables the transfer of a vitamin from one side of a membrane to the other.

Identifier: GO:0090482
Parent terms: is a transmembrane transporter activity
Child terms with annotated genes: folic acid transmembrane transporter activity (2); sodium-dependent multivitamin transmembrane transporter activity (1); biotin transmembrane transporter activity (3); L-ascorbic acid transmembrane transporter activity (2); pantothenate transmembrane transporter activity (1); thiamine transmembrane transporter activity (7); ABC-type vitamin B12 transporter activity (2); riboflavin transmembrane transporter activity (6); dehydroascorbic acid transmembrane transporter activity (7); retinol transmembrane transporter activity (3)
Aspect: molecular function
Evidence codes: IEA electronic annotation

Genes annotated directly: enables, IEA (6):
GC, LMBRD1, SLC19A1, SLC19A2, SLC19A3, SLC5A6

Further genes annotated to more specific terms (25):
- ABCD4 (ATP binding cassette subfamily D member 4)
- RBP4 (retinol binding protein 4)
- SLC47A1 (solute carrier family 47 member 1)
- ABCG2 (ATP binding cassette subfamily G member 2)
- SLC22A14 (solute carrier family 22 member 14)
- SLC27A1 (solute carrier family 27 member 1)
- LOC715795 (solute carrier family 2, facilitated glucose transporter member 3)
- SLC46A1 (solute carrier family 46 member 1)
- SLC52A1 (solute carrier family 52 member 1)
- SLC23A2 (solute carrier family 23 member 2)
- SLC2A1 (solute carrier family 2 member 1)
- SLC22A2 (solute carrier family 22 member 2)
- SLC23A1 (solute carrier family 23 member 1)
- STRA6 (signaling receptor and transporter of retinol STRA6)
- SLC2A10 (solute carrier family 2 member 10)
- RTBDN (retbindin)
- SLC22A1 (solute carrier family 22 member 1)
- SLC44A4 (solute carrier family 44 member 4)
- SLC2A2 (solute carrier family 2 member 2)
- SLC2A8 (solute carrier family 2 member 8)
- A0A5F8AF03
- SLC25A19 (solute carrier family 25 member 19)
- SLC52A3 (solute carrier family 52 member 3)
- SLC2A3 (solute carrier family 2 (facilitated glucose transporter), member 3)
- SLC52A2 (solute carrier family 52 member 2)
